Organism: Homo sapiens
Source: Probes & Drugs

Targets (29):
- CCNA2 (cyclin A2): biochemical pActivity 5.82
- CDK2 (cyclin dependent kinase 2): biochemical pActivity 5.82
- CDK5 (cyclin dependent kinase 5): biochemical pActivity 5.89
- CDK5R1 (cyclin dependent kinase 5 regulatory subunit 1): biochemical pActivity 5.89
- CIT (citron rho-interacting serine/threonine kinase): biochemical pActivity 6.8
- CYP3A4 (cytochrome P450 family 3 subfamily A member 4): biochemical pActivity 5.08
- DYRK1A (dual specificity tyrosine phosphorylation regulated kinase 1A): biochemical pActivity 6.0
- FLT3 (fms related receptor tyrosine kinase 3): biochemical pActivity 6.6
- GSK3B (glycogen synthase kinase 3 beta): biochemical pActivity 6.4
- IRAK1 (interleukin 1 receptor associated kinase 1): biochemical pActivity 5.66
- IRAK4 (interleukin 1 receptor associated kinase 4): biochemical pActivity 5.72
- JAK2 (Janus kinase 2): biochemical pActivity 6.4
- JAK3 (Janus kinase 3): biochemical pActivity 6.55
- MAP3K7 (mitogen-activated protein kinase kinase kinase 7): biochemical pActivity 5.57
- MAPK1 (mitogen-activated protein kinase 1): biochemical pActivity 6.05
- PKN2 (protein kinase N2): biochemical pActivity 7.11
- PRKCB (protein kinase C beta): biochemical pActivity 5.68
- PRKCE (protein kinase C epsilon): biochemical pActivity 6.16
- PRKCG (protein kinase C gamma): biochemical pActivity 6.68
- PRKCQ (protein kinase C theta): biochemical pActivity 6.54
- ROCK1 (Rho associated coiled-coil containing protein kinase 1): biochemical pActivity 8.46
- RPS6KA1 (ribosomal protein S6 kinase A1): biochemical pActivity 7.0
- RPS6KA2 (ribosomal protein S6 kinase A2): biochemical pActivity 7.0
- RPS6KA3 (ribosomal protein S6 kinase A3): biochemical pActivity 7.0
- RPS6KA4 (ribosomal protein S6 kinase A4): biochemical pActivity 7.0
- RPS6KA5 (ribosomal protein S6 kinase A5): biochemical pActivity 7.03
- RPS6KA6 (ribosomal protein S6 kinase A6): biochemical pActivity 7.0
- RPS6KB1 (ribosomal protein S6 kinase B1): biochemical pActivity 7.0
- RPS6KB2 (ribosomal protein S6 kinase B2): biochemical pActivity 7.0

Compound: PD134243
